microRNA set: NONMMUG010656
Species: Mus musculus
Database: miEAA, NPInter precursor

microRNAs (2):
mmu-mir-23a mmu-mir-23b
